Organism: Homo sapiens
Source: Enrichr library Elsevier Pathway Collection
Set type: genes taking part in a curated pathway
Resource: http://www.transgene.ru/disease-pathways/

Genes (23):
- TRAF2 (TNF receptor associated factor 2)
- BCL2 (BCL2 apoptosis regulator)
- FOXO1 (forkhead box O1)
- ATF6 (activating transcription factor 6)
- CASP3 (caspase 3)
- CASP9 (caspase 9)
- XBP1 (X-box binding protein 1)
- EIF2S1 (eukaryotic translation initiation factor 2 subunit alpha)
- HTT (huntingtin)
- MAPK8 (mitogen-activated protein kinase 8)
- MAP2K7 (mitogen-activated protein kinase kinase 7)
- DDIT3 (DNA damage inducible transcript 3)
- CYCS (cytochrome c, somatic)
- ATF4 (activating transcription factor 4)
- ITPR1 (inositol 1,4,5-trisphosphate receptor type 1)
- ATG5 (autophagy related 5)
- MAP3K5 (mitogen-activated protein kinase kinase kinase 5)
- CASP12 (caspase 12 (gene/pseudogene))
- ATG12 (autophagy related 12)
- ERN1 (endoplasmic reticulum to nucleus signaling 1)
- BECN1 (beclin 1)
- BAX (BCL2 associated X, apoptosis regulator)
- EIF2AK3 (eukaryotic translation initiation factor 2 alpha kinase 3)

Set: ER Stress in Huntington Disease
